# ribonucleoside-diphosphate reductase activity, thioredoxin disulfide as acceptor

Organism: Escherichia coli K-12
Source: Gene Ontology annotations
Aspect: molecular function
Evidence codes: IBA biological aspect of ancestor; IDA direct assay; IEA electronic annotation; IGI genetic interaction; IMP mutant phenotype

Catalysis of the reaction: 2'-deoxyribonucleoside diphosphate + thioredoxin disulfide + H2O = ribonucleoside diphosphate + thioredoxin. Thioredoxin disulfide is the oxidized form of thioredoxin.

Genes annotated directly (6):
- nrdA (ribonucleoside-diphosphate reductase 1 subunit alpha): contributes to, IDA PMID:13973714 | enables, IDA PMID:357894; IEA; IBA
- nrdB (ribonucleoside-diphosphate reductase 1 subunit beta): contributes to, IDA PMID:13973714 | enables, IEA
- nrdD (anaerobic ribonucleoside-triphosphate reductase): contributes to, IMP PMID:8954104; IBA
- nrdE (ribonucleoside-diphosphate reductase 2 subunit alpha): contributes to, IGI with nrdA, nrdB PMID:7809142 | enables, IEA
- nrdF (ribonucleoside-diphosphate reductase 2 subunit beta): contributes to, IGI with nrdA, nrdB PMID:7809142 | enables, IEA
- nrdG (anaerobic ribonucleoside-triphosphate reductase activating protein): contributes to, IMP PMID:8954104

Complexes and other annotated entities (1):
- Ribonucleoside-diphosphate reductase 1 complex: enables, IDA PMID:9395490

Identifier: GO:0004748
Parent terms: is a ribonucleoside-diphosphate reductase activity
